Organism: Homo sapiens
Source: Harmonizome dataset GeneRIF Biological Term Annotations
Set type: biological term
Association: gene-biological term associations from literature-supported statements describing functions of genes
Measurement: association by literature curation

Genes (14):
SERPINE1, MMP9, PLAU, SERPINE2, PLAT, MTHFR, ITGAM, HMOX1, HBA1, TLR4, ITGB2, ANXA11, P2RY12, PLG

Gene list: thrombolysis
